Pathway: Citrullinemia Type I
Species: Homo sapiens
Database: PathWhiz, Enrichment Map gene sets
Identifier: PW000185

Genes (13):
- SLC1A5 (solute carrier family 1 member 5)
- SLC25A15 (solute carrier family 25 member 15)
- GLS2 (glutaminase 2)
- ASS1 (argininosuccinate synthase 1)
- CPS1 (carbamoyl-phosphate synthase 1)
- GOT2 (glutamic-oxaloacetic transaminase 2)
- OTC (ornithine transcarbamylase)
- ARG1 (arginase 1)
- SLC25A12 (solute carrier family 25 member 12)
- ASL (argininosuccinate lyase)
- SLC1A4 (solute carrier family 1 member 4)
- GPT (glutamic--pyruvic transaminase)
- GLUD1 (glutamate dehydrogenase 1)
